Organism: Sus scrofa
Source: Gene Ontology annotations
Aspect: molecular function
Evidence codes: IEA electronic annotation; ISS sequence or structural similarity

Genes annotated directly (2):
- AR: enables, ISS
- SLC39A9 (solute carrier family 39 member 9): enables, IEA

GO term: androgen binding
Binding to an androgen, a male sex hormone.
Identifier: GO:0005497
Parent terms: is a hormone binding
